EGFR/ERBB -> STAT Signaling
Homo sapiens, Enrichr library Elsevier Pathway Collection

Set type: genes taking part in a curated pathway
Resource: http://www.transgene.ru/disease-pathways/

Genes (20):
- STAT3 (signal transducer and activator of transcription 3)
- STAT5B (signal transducer and activator of transcription 5B)
- NRG4 (neuregulin 4)
- AREG (amphiregulin)
- ERBB4 (erb-b2 receptor tyrosine kinase 4)
- NRG1 (neuregulin 1)
- BTC (betacellulin)
- EGF (epidermal growth factor)
- ERBB2 (erb-b2 receptor tyrosine kinase 2)
- EGFR (epidermal growth factor receptor)
- SRC (SRC proto-oncogene, non-receptor tyrosine kinase)
- SHC1 (SHC adaptor protein 1)
- STAT1 (signal transducer and activator of transcription 1)
- TGFA (transforming growth factor alpha)
- STAT5A (signal transducer and activator of transcription 5A)
- EREG (epiregulin)
- HBEGF (heparin binding EGF like growth factor)
- NRG2 (neuregulin 2)
- NRG3 (neuregulin 3)
- JAK2 (Janus kinase 2)
